Organism: Drosophila melanogaster
Source: Gene Ontology annotations
Aspect: molecular function
Evidence codes: IEA electronic annotation; ISS sequence or structural similarity

Genes annotated directly (1):
- Paics (PAICS bifunctional enzyme): enables, IEA; ISS PMID:10757766

GO term: phosphoribosylaminoimidazole carboxylase activity
Catalysis of the reaction: 5-amino-1-(5-phospho-D-ribosyl)imidazole-4-carboxylate + 2 H+ = 5-amino-1-(5-phospho-D-ribosyl)imidazole + CO2.
Identifier: GO:0004638
Parent terms: is a carboxy-lyase activity
